Betamethasone
Homo sapiens, Enrichr library MAGMA Drugs and Diseases

Set type: genes mapped to variants associated with a trait
Resource: https://github.com/nybell/drugsets/tree/main/DATA/GENESETS

Genes (9):
IGF2, PTGER4, NFE2L2, HMOX2, NR3C1, ACHE, ANXA1, PRL, AR
